Organism: Escherichia coli K-12
Source: Gene Ontology annotations
Aspect: molecular function
Evidence codes: EXP inferred from experiment; IBA biological aspect of ancestor; IDA direct assay; IEA electronic annotation

Genes annotated directly (1):
- suhB (Nus factor SuhB): enables, IDA PMID:10747806; EXP PMID:17652087; IDA PMID:8002619; IEA; 1 more

GO term: inositol monophosphate 1-phosphatase activity
Catalysis of the reaction: 1D-myo-inositol 1-phosphate + H2O = myo-inositol + phosphate.
Identifier: GO:0008934
Parent terms: is a inositol monophosphate phosphatase activity
